Organism: Rattus norvegicus
Source: Rat Genome Database disease ontology annotations
Further genes annotated only to more specific terms: 341
Evidence codes: ISO sequence orthology

Genes annotated directly (1):
- Myc (MYC proto-oncogene, bHLH transcription factor): ISO from CTD PMID:8761367

Disease: neuroectodermal tumor
Malignant neoplasms arising in the neuroectoderm, the portion of the ectoderm of the early embryo that gives rise to the central and peripheral nervous systems, including some glial cells.
Identifier: DOID:171
Synonyms: neuroectodermal tumors; primitive neuroectodermal neoplasm
Parent terms: is a nervous system cancer; is a Germ Cell and Embryonal Neoplasms; is a Nerve Tissue Neoplasms
Child terms with annotated genes: neuroendocrine tumor (173); craniopharyngioma (8); astroblastoma (203)
